nuclear receptor activity
Mus musculus, Gene Ontology annotations

A DNA-binding transcription factor activity regulated by binding to a ligand that modulates the transcription of specific gene sets transcribed by RNA polymerase II. Nuclear receptor ligands are usually lipid-based (such as a steroid hormone) and the binding of the ligand to its receptor often occurs in the cytosol, which leads to its translocation to the nucleus.

Identifier: GO:0004879
Synonyms: ligand-activated sequence-specific DNA binding RNA polymerase II transcription factor activity; RNA polymerase II transcription factor activity, ligand-activated sequence-specific DNA binding
Parent terms: is a DNA-binding transcription factor activity, RNA polymerase II-specific; is a signaling receptor activity; is a ligand-modulated transcription factor activity
Child terms with annotated genes: nuclear steroid receptor activity (20); bile acid nuclear receptor activity (2)
Aspect: molecular function
Evidence codes: IBA biological aspect of ancestor; IDA direct assay; IEA electronic annotation; IMP mutant phenotype; ISO sequence orthology; ISS sequence or structural similarity; NAS non-traceable author statement; TAS traceable author statement

Genes annotated directly (36):
- Rorc (RAR-related orphan receptor gamma): enables, IDA PMID:31776512; IDA (part of regulatory T cell differentiation; part of tolerance induction in gut-associated lymphoid tissue) PMID:36070798; IDA (part of regulatory T cell differentiation; part of tolerance induction in gut-associated lymphoid tissue) PMID:36071167; IDA (part of regulatory T cell differentiation; part of tolerance induction in gut-associated lymphoid tissue) PMID:36071169; 4 more
- Nr4a3 (nuclear receptor subfamily 4, group A, member 3): enables, IEA
- Nr1i2 (nuclear receptor subfamily 1, group I, member 2): enables, IDA (part of intestinal mucosa; occurs in nucleus) PMID:25065623; ISS; IBA; ISO; 1 more
- Rxrg (retinoid X receptor gamma): enables, IDA PMID:1312497; IBA; IEA
- Esr1 (estrogen receptor 1 (alpha)): enables, IDA PMID:15322135; ISO; IBA; IEA
- Ahr (aryl-hydrocarbon receptor): contributes to, ISO | enables, IDA PMID:1314586; IDA (part of cellular response to 2,3,7,8-tetrachlorodibenzodioxine; occurs in hepatocyte; occurs in nucleus; has input Slc46a3) PMID:33436590; IBA; ISO; 1 more
- Ppard (peroxisome proliferator activator receptor delta): enables, TAS PMID:10866668; IEA; ISS; IBA; 1 more
- Nr4a1 (nuclear receptor subfamily 4, group A, member 1): enables, IEA
- Srebf1 (sterol regulatory element binding transcription factor 1): enables, IEA; ISO
- Nr1h4 (nuclear receptor subfamily 1, group H, member 4): enables, IDA PMID:27471003; IEA; IBA; ISO; 1 more
- Nr3c1 (nuclear receptor subfamily 3, group C, member 1): enables, ISS; IBA; IEA; ISO
- Vdr (vitamin D (1,25-dihydroxyvitamin D3) receptor): enables, IDA PMID:15322135; IEA; ISS; IBA; 1 more
- Nr2f2 (nuclear receptor subfamily 2, group F, member 2): enables, ISS; IBA; IEA; ISO
- Nr4a2 (nuclear receptor subfamily 4, group A, member 2): enables, TAS PMID:9092472; IEA
- Nr1h2 (nuclear receptor subfamily 1, group H, member 2): enables, IDA PMID:14739254; IEA; IBA
- Rxra (retinoid X receptor alpha): contributes to, IDA PMID:17107947 | enables, IDA PMID:1312497; IDA PMID:15322135; IBA; IEA; 1 more
- Stat3 (signal transducer and activator of transcription 3): enables, ISO
- Pou5f1 (POU domain, class 5, transcription factor 1): enables, IDA (has input Pou5f1; part of positive regulation of transcription by RNA polymerase II) PMID:27984042
- Ppara (peroxisome proliferator activated receptor alpha): enables, IDA PMID:29331071; IEA; IBA; ISO
- Hnf4a (hepatic nuclear factor 4, alpha): enables, IBA; IEA
- Rxrb (retinoid X receptor beta): enables, IDA PMID:1312497; IBA; ISO; IEA
- Nr5a1 (nuclear receptor subfamily 5, group A, member 1): enables, IEA; ISO
- Thra (thyroid hormone receptor alpha): enables, IDA PMID:15322135; TAS PMID:9250685; IEA; ISS; 2 more
- Arnt (aryl hydrocarbon receptor nuclear translocator): contributes to, IMP PMID:11043581; ISS; IEA; ISO
- Ar (androgen receptor): enables, IDA PMID:12145204; IDA PMID:15199138; IDA PMID:18761815; IDA PMID:23786676; 4 more
- Rarg (retinoic acid receptor, gamma): enables, IEA; IBA; ISO
- Rara (retinoic acid receptor, alpha): enables, IDA PMID:15322135; IDA PMID:15528198; IEA; IBA; 1 more
- Nr1h3 (nuclear receptor subfamily 1, group H, member 3): contributes to, IDA PMID:17107947 | enables, IDA PMID:14739254; IEA; ISS; IBA
- Esr2 (estrogen receptor 2 (beta)): enables, IEA; IBA; ISO
- Nr5a2 (nuclear receptor subfamily 5, group A, member 2): enables, IMP (has input Pou5f1) PMID:15831456; IDA PMID:19015525; IDA (causally upstream of bile acid metabolic process) PMID:21614002; IDA PMID:27447294; 9 more
- Pparg (peroxisome proliferator activated receptor gamma): enables, IMP (part of fat cell differentiation) PMID:10549290; IMP (part of fat cell differentiation) PMID:10549291; TAS PMID:12163159; IDA PMID:16239304; 7 more
- Pgr (progesterone receptor): enables, IMP PMID:14681235; IBA; IEA; ISO
- Nkx3-1 (NK3 homeobox 1): enables, ISS; IEA; ISO
- Thrb (thyroid hormone receptor beta): enables, TAS PMID:10430610; IMP (has input 3,3',5-triiodo-L-thyronine) PMID:20203194; IMP PMID:20203194; TAS PMID:8673137; 7 more
- Esrrg (estrogen-related receptor gamma): enables, NAS PMID:10072763; IEA; IBA
- Esrrb (estrogen related receptor, beta): enables, IMP PMID:34397088; IMP (occurs in morula) PMID:39361745; IBA

Genes annotated directly: enables, IEA; IBA (6):
Rarb, Rorb, Nr1i3, Nr1d2, Rora, Nr1h5

Genes annotated directly: enables, IBA (12):
Ahrr, Esrra, Hnf4g, Nr1d1, Nr2c1, Nr2c2, Nr2e1, Nr2e3, Nr2f1, Nr2f6, Nr3c2, Nr6a1

Complexes and other annotated entities (4):
- RXRalpha-NCOA1 activated retinoic acid receptor complex: enables, ISS
- RARalpha-NCOA1 activated retinoic acid receptor complex: enables, ISS
- PXR-NCOA1 activated nuclear receptor complex: enables, NAS PMID:12909012
- RXRalpha-PXR nuclear receptor complex: enables, NAS PMID:23602807

Further genes annotated to more specific terms (6):
Abhd2, Gper1, Or51e2, Paqr7, Paqr8, Pde3a
